Organism: Homo sapiens
Source: miEAA, NPInter mature

microRNAs (7):
hsa-miR-15b-5p, hsa-miR-16-1-3p, hsa-miR-195-3p, hsa-miR-22-3p, hsa-miR-424-5p, hsa-miR-497-3p, hsa-miR-503-3p

microRNA set: NONHSAG007238
